Organism: Homo sapiens
Source: miEAA, miRWalk GO mature

microRNAs (166):
hsa-miR-935, hsa-miR-151a-5p, hsa-miR-328-3p, hsa-miR-7-5p, hsa-miR-183-5p, hsa-miR-15b-5p, hsa-miR-224-5p, hsa-miR-21-5p, hsa-miR-331-3p, hsa-miR-1225-3p, hsa-miR-215-5p, hsa-miR-24-3p, hsa-miR-671-5p, hsa-miR-1914-5p, hsa-miR-30c-2-3p, hsa-miR-30a-5p, hsa-miR-1909-5p, hsa-miR-340-5p, hsa-miR-19a-3p, hsa-miR-188-3p, hsa-miR-26b-5p, hsa-miR-421, hsa-miR-324-3p, hsa-miR-423-5p, hsa-miR-484,
hsa-miR-143-3p, hsa-miR-27b-3p, hsa-let-7b-5p, hsa-miR-877-3p, hsa-miR-1229-3p, hsa-miR-126-3p, hsa-miR-744-3p, hsa-miR-99a-3p, hsa-miR-766-3p, hsa-miR-27a-3p, hsa-miR-125a-5p, hsa-miR-148a-3p, hsa-miR-505-3p, hsa-let-7a-5p, hsa-miR-320a-3p, hsa-miR-324-5p, hsa-miR-3928-3p, hsa-miR-155-5p, hsa-miR-128-3p, hsa-miR-378a-5p, hsa-miR-17-5p, hsa-miR-20a-5p, hsa-let-7c-5p, hsa-miR-769-5p, hsa-miR-19b-3p,
hsa-miR-342-3p, hsa-miR-34a-5p, hsa-miR-221-3p, hsa-miR-130a-3p, hsa-miR-100-5p, hsa-miR-652-3p, hsa-miR-1296-5p, hsa-miR-451a, hsa-miR-425-5p, hsa-miR-211-5p, hsa-miR-124-3p, hsa-miR-296-3p, hsa-miR-103a-3p, hsa-miR-3065-3p, hsa-miR-940, hsa-miR-17-3p, hsa-miR-33a-5p, hsa-miR-30b-5p, hsa-miR-31-5p, hsa-miR-486-5p, hsa-miR-181a-3p, hsa-miR-96-5p, hsa-miR-374b-5p, hsa-miR-26a-5p, hsa-miR-339-5p,
hsa-miR-93-5p, hsa-miR-1224-5p, hsa-miR-106b-5p, hsa-miR-10a-5p, hsa-miR-146b-5p, hsa-let-7g-5p, hsa-miR-375-3p, hsa-miR-142-3p, hsa-miR-30d-5p, hsa-miR-378c, hsa-miR-423-3p, hsa-miR-29b-3p, hsa-miR-760, hsa-miR-1301-3p, hsa-miR-10b-5p, hsa-miR-98-5p, hsa-miR-222-3p, hsa-miR-191-5p, hsa-miR-590-3p, hsa-miR-148b-3p, hsa-miR-130b-3p, hsa-miR-181a-5p, hsa-miR-376a-5p, hsa-miR-132-3p, hsa-miR-301a-3p,
hsa-miR-218-5p, hsa-miR-16-5p, hsa-miR-874-3p, hsa-miR-1260b, hsa-miR-23b-3p, hsa-miR-1-3p, hsa-let-7e-5p, hsa-miR-30c-5p, hsa-miR-99a-5p, hsa-miR-181b-5p, hsa-miR-140-3p, hsa-miR-744-5p, hsa-miR-335-5p, hsa-miR-92a-3p, hsa-miR-29c-3p, hsa-miR-185-5p, hsa-miR-92b-3p, hsa-miR-133a-3p, hsa-miR-23a-3p, hsa-miR-320c, hsa-miR-769-3p, hsa-miR-30e-5p, hsa-miR-1226-3p, hsa-miR-378a-3p, hsa-miR-455-3p,
hsa-miR-125a-3p, hsa-miR-193b-3p, hsa-miR-28-3p, hsa-miR-615-3p, hsa-miR-15a-5p, hsa-miR-125b-5p, hsa-miR-320b, hsa-miR-192-5p, hsa-miR-562, hsa-miR-106b-3p, hsa-miR-223-3p, hsa-miR-101-3p, hsa-miR-149-5p, hsa-miR-200a-3p, hsa-miR-204-5p, hsa-miR-210-3p, hsa-miR-345-5p, hsa-miR-32-5p, hsa-miR-182-5p, hsa-let-7f-5p, hsa-miR-186-5p, hsa-miR-330-5p, hsa-miR-25-3p, hsa-miR-708-5p, hsa-miR-196a-5p,
hsa-miR-29a-3p, hsa-miR-877-5p, hsa-miR-22-3p, hsa-miR-361-5p, hsa-miR-28-5p, hsa-miR-18a-3p, hsa-miR-122-5p, hsa-miR-93-3p, hsa-miR-18a-5p, hsa-miR-500a-3p, hsa-miR-330-3p, hsa-miR-9-5p, hsa-miR-107, hsa-miR-193a-3p, hsa-let-7d-5p, hsa-miR-373-3p

microRNA set: GO0015031 protein transport
